Gene list: Dyspareunia
Species: Homo sapiens
Database: Harmonizome dataset DisGeNET Gene-Phenotype Associations
Link: https://www.disgenet.org/browser/0/1/0/C1384606
Set type: phenotype
Association: gene-phenotype associations curated from genetic association studies
Measurement: genetic association by data aggregation from genome-wide association and other genetic association studies

Genes (37):
- HLA-DRB1 (major histocompatibility complex, class II, DR beta 1)
- CAV1 (caveolin 1)
- FLRT3 (fibronectin leucine rich transmembrane protein 3)
- IL17F (interleukin 17F)
- CLEC7A (C-type lectin domain containing 7A)
- FGFR1 (fibroblast growth factor receptor 1)
- CCN2 (cellular communication network factor 2)
- PROKR2 (prokineticin receptor 2)
- IL17RA (interleukin 17 receptor A)
- IL17RC (interleukin 17 receptor C)
- ANOS1 (anosmin 1)
- HLA-B (major histocompatibility complex, class I, B)
- SOX10 (SRY-box transcription factor 10)
- IKZF1 (IKAROS family zinc finger 1)
- MEN1 (menin 1)
- WDR11 (WD repeat domain 11)
- HESX1 (HESX homeobox 1)
- CCR6 (C-C motif chemokine receptor 6)
- KISS1R (KISS1 receptor)
- DUSP6 (dual specificity phosphatase 6)
- FEZF1 (FEZ family zinc finger 1)
- CHD7 (chromodomain helicase DNA binding protein 7)
- TACR3 (tachykinin receptor 3)
- CCDC141 (coiled-coil domain containing 141)
- CDH23 (cadherin related 23)
- FGF17 (fibroblast growth factor 17)
- HS6ST1 (heparan sulfate 6-O-sulfotransferase 1)
- PROK2 (prokineticin 2)
- SPRY4 (sprouty RTK signaling antagonist 4)
- SEMA3A (semaphorin 3A)
- FGF8 (fibroblast growth factor 8)
- IRF5 (interferon regulatory factor 5)
- NSMF (NMDA receptor synaptonuclear signaling and neuronal migration factor)
- TRAF3IP2 (TRAF3 interacting protein 2)
- DCC (DCC netrin 1 receptor)
- IL17RD (interleukin 17 receptor D)
- AIP (AHR interacting HSP90 co-chaperone)
